Cell type: Pericytes, Hippocampus
Species: Homo sapiens
Database: ScType database
Tissue: Hippocampus

Expressed markers (42):
ABCC9, ADAP2, AIRN, ANO1, ART3, ATP13A5, ATP2A3, COLEC12, COXFA4L2, CSPG4, CYSLTR2, DCDC2, EBF1, ECM2, EGFLAM, FOXD1, GGT5, GM13861, GPER1, HIGD1B, IFITM1, IGFBP7, IL34, ITGA1, KCNJ8,
LIMD1, MYO1B, NBL1, NID1, NOTCH3, PDE5A, PDGFRB, PHLDB2, PLXDC1, RBPMS, RGS5, SLC16A12, SLC6A20A, SNTB1, TBX3OS1, VTN, ZIC1
